Electron Transport Chain Mus musculus WP295
Mus musculus, Enrichr library WikiPathways 2016

Set type: genes taking part in a curated pathway
Resource: http://www.wikipathways.org/index.php/Download_Pathways

Genes (93):
Ndufs8, Cox5a, mt-Nd4l, Cox11, Cox6a1, Ndufa6, Ndufa10, Slc25a27, mt-Nd3, mt-Nd1, Slc25a4, Atp5pb, Sdhd, Ndufa7, Ndufb4, Ndufv1, Atp5mc3, Ucp1, Ndufb7, mt-Atp6, Atp5pd, Ndufb8, Cox17, Ndufs2, Ndufv2,
Uqcr10, Uqcrc1, Ndufb5, Ndufs1, Atp5mc2, Ndufa1, Ndufb9, Ndufb2, Ndufa5, Ucp2, Ndufa12, Atp5pf, mt-Nd2, Slc25a14, Sdha, Atp5f1a, Dmac2l, Ndufs3, mt-Cytb, Ndufb3, Ndufa2, Ndufc2, Cox6a2, Sdhc, Ndufb6,
Cox7a1, Slc25a5, Atp5mg, Sco1, Cox15, mt-Co3, Ndufb10, Atp5if1, Cox8a, Atp5po, mt-Nd5, Atp5mf, Ndufs6, Ucp3, Atp5f1b, Ndufa3, Surf1, Cox7a2l, Uqcrc2, Uqcrq, Atp5f1c, Ndufa9, Ndufs4, Cox7b, Uqcrb,
Coxfa4, Ndufab1, Cox7a2, mt-Nd4, Uqcr11, mt-Nd6, Uqcrfs1, Sdhb, Atp5mc1, Cox6b1, Atp5f1d, Ndufa8, mt-Co2, Cox4i1, Ndufv3, mt-Co1, Ndufs7, Ndufc1
